# tRNA-intron endonuclease complex

Organism: Gallus gallus
Source: Gene Ontology annotations
Aspect: cellular component
Evidence codes: IBA biological aspect of ancestor; IEA electronic annotation; ISS sequence or structural similarity

A protein complex that catalyzes the endonucleolytic cleavage of pre-tRNA, producing 5'-hydroxyl and 2',3'-cyclic phosphate termini, and specifically removing the intron.

Genes annotated directly (4):
- CLP1 (cleavage and polyadenylation factor I subunit 1): part of, ISS; IEA
- TSEN54 (tRNA splicing endonuclease subunit 54): part of, IBA; IEA
- TSEN2 (tRNA splicing endonuclease subunit 2): part of, IEA; IBA
- TSEN15 (tRNA splicing endonuclease subunit 15): part of, IEA

Identifier: GO:0000214
Synonyms: SEN complex; tRNA splicing endonuclease complex
Parent terms: is a nuclear protein-containing complex; is a endoribonuclease complex
